Organism: Xenopus laevis
Source: Gene Ontology annotations
Aspect: cellular component
Evidence codes: IEA electronic annotation

Genes annotated directly: part of, IEA (6):
bbs1.L bbs2.S bbs5.L bbs7.L bbs9.L ttc8.L

GO term: BBSome
A ciliary protein complex involved in cilium biogenesis. It consists of at least seven Bardet-Biedl syndrome (BBS) proteins and BBIP10. It moves in association with IFT trains through cilia (likely as an IFT-A/B adaptor or cargo), and is required for the integrity of IFT-A and IFT-B.
Identifier: GO:0034464
Synonyms: Bardet-Biedl syndrome complex
Parent terms: is a protein-containing complex; part of cilium
